RZZ complex
Homo sapiens, HGNC gene groups

The spindle assembly checkpoint (SAC) ensures proper chromosome segregation by delaying anaphase onset in response to unattached kinetochores. Checkpoint signalling requires the kinetochore localization of the Mad1-Mad2 complex that in more complex eukaryotes depends on the Rod-Zwilch-ZW10 (RZZ) complex. References: PMID:22685323, PMID:30782962, PMID:26031201.

Identifier: HGNC group 1933

Members (3):
- KNTC1 (kinetochore associated 1)
- ZW10 (zw10 kinetochore protein)
- ZWILCH (zwilch kinetochore protein)
